# mmu-miR-155

Organism: Mus musculus
Source: Enrichr library TargetScan microRNA 2017
Set type: predicted targets of a microRNA
Resource: http://www.targetscan.org/

Genes (1646):
A1cf Aadat Aak1 Aar2 Aard Abca13 Abca8b Abcb10 Abhd10 Abhd16a Abi1 Abl2 Acbd3 Acbd5 Ace Acot4 Acta1 Actc1 Actl7a Actr10 Acvr1 Acvr2a Adamts18 Adamts4 Adamts5
Adamts6 Adarb2 Adcy2 Adcyap1 Add2 Add3 Adgb Adgra1 Adgrd1 Adgrl4 Adhfe1 Adnp2 Aff3 Aga Agap1 Agfg2 Agpat3 Agtrap Agxt2 Ahcyl1 Ahcyl2 Ahi1 Ahr Aicda Aida
Aifm2 Ak3 Akap10 Akap6 Akap8 Aktip Alg6 Alkal1 Amer1 Amot Angpt2 Ank Ankrd10 ANKRD20A4 Ankrd33b Ankrd34c Ankrd6 Ano3 Ano5 Antxr2 Anxa8 ANXA8L1 Ap1g1 Ap1s3 Ap3d1
Ap4e1 Apaf1 Apc Aplf Aqr Arb2a Arg2 Arhgap1 Arhgap18 Arhgap28 Arhgap31 Arhgap32 Arhgef26 Arhgef3 Arhgef38 Arhgef9 Arid2 Arid4a Arl13b Arl15 Arl2bp Arl4a Arl5a Arl5b Arl6ip5
Armc9 Armcx2 Armcx3 Arrb1 Arrb2 Arrdc2 Arrdc4 Arvcf Asb11 Ascc3 Ash1l Ass1 Astn2 Atad2b Atf1 Atg12 Atg3 Atp10d Atp11a Atp1a2 Atp1b4 Atp2b1 Atp2b3 Atp6v0e2 Atp6v1g1
Atp8a1 Atp8b4 Atxn1l Atxn7l3b Auh AW554918 Awat1 Awat2 Axin2 Azi2 Azin1 B4galt5 B4galt6 Bach1 Bag5 Baiap2 Baiap2l1 Bcat1 Bccip Bcdin3d Bckdhb Bcl11a Bcorl1 Bdnf Bdp1
Bid Bik Bmal1 Bmper Bmpr1b Bmpr2 Bnc2 Boc Boll Brap Brd1 Brk1 Brms1l Brwd1 Brwd3 Bsdc1 Btg1 Btla C11ORF45 C12ORF65 C14ORF2 C14ORF28 C14ORF37 C15ORF56 C16ORF52
C16ORF58 C16ORF71 C17ORF75 C17ORF99 C18ORF54 C18ORF8 C19ORF70 C1ORF141 C1ql2 C1ql4 C20ORF194 C21ORF91 C2cd4a C3ORF18 C3ORF70 C5ORF22 C5ORF30 C5ORF51 C5ORF63 C5ORF64 C6ORF120 C6ORF47 C7ORF71 C8ORF34 C8ORF4
C8ORF44-SGK3 Cab39 Cables1 Cacna1c Cacnb4 Cacul1 Cacybp Cadm2 Camkk2 Camsap1 Camta1 Card11 Carhsp1 Cast Catspere1 Cby1 Ccbe1 Ccdc110 Ccdc14 Ccdc152 Ccdc170 Ccdc186 Ccdc3 Ccdc34 Ccdc68
Ccdc89 Ccdc93 Ccn1 Ccnl2 Cd1d1 Cd226 Cd274 Cd47 Cd93 Cd96 Cd99l2 Cdc23 Cdc42 Cdc73 Cdh17 Cdhr1 Cdip1 Cdk14 Cdk19 Cdon Cds1 Cdt1 Cdx1 Cdyl Cebpb
Celf2 Celf4 Celsr1 CENPBD1 Cenpw Cep350 Cep41 Cfap44 Chchd7 Chd7 Chd8 Chic1 Chml Chmp1b Chmp3 Churc1 Cisd2 Ckap5 Clasp1 Clca1 Clcf1 Clcn6 Cldn18 Cldn7 Clint1
Clnk Clock Clpsl2 Clpx Cltc Cnih1 Cnksr2 Cnnm4 Cnot6l Cnot7 Cnpy1 Cnst Cntn2 Cntn4 CNTNAP3B Cog5 Cog6 Col4a4 Col5a2 Col7a1 Colgalt2 Commd9 Cops3 Cped1 Cpped1
Creb1 Crebl2 Crebrf Crebzf Creg2 Cript Csf1r Csgalnact2 Csmd3 Csnk1a1 Csnk1g2 Cspp1 Ctdspl2 Ctla4 Ctso Cux1 Cux2 Cxcr2 Cyb561a3 Cyb561d1 Cyb5r1 Cyp26b1 CYP2J2 Cyp7b1 Cyth3
D5Ertd579e Dab2 Dach1 Dbn1 Dcaf1 Dcaf17 Dcaf7 Dclk1 Dclre1a Dcn Dcp2 Dcun1d3 Dcun1d4 Dcx Ddx17 Ddx21 Ddx41 DEFB119 DEFB129 Dek Dennd2c Dennd6a Deptor Derl1 Det1
Dhx40 Diablo Diaph2 Dip2c Disc1 Dkc1 Dlg2 Dll4 Dmp1 Dmrtb1 Dmtf1 Dnah9 Dnai3 Dnajb1 Dnajb4 Dnajb7 Dnajc27 Dnajc3 Dnajc6 Dnal1 Dnm1l Dnmt3a Dnttip1 Dock4 Dock9
Dok6 Donson Dop1a Dpm3 Dpys Dpysl3 Dram1 Drd1 Dsc2 Dtna Dtx3l Dusp7 Dvl3 Dync1i1 Dyrk2 E2f2 E2f6 Rho Ebf1 Ece1 Eda2r Edem3 Eeig2 Efr3a Egf
Egfr Ehd1 Ehf Ehhadh Eid1 Eif1ax Eif5 Eif5a2 Elac1 Elavl1 Elavl2 Elf5 Elk4 Ell2 Eloc Eml5 Eml6 Emp2 En2 Enah Entpd3 Entpd6 Entpd7 Entrep2 Entrep3
Eomes Epb41l1 Epha3 Epha4 Epha5 Erap1 Erbin Ereg Erich3 Erlin2 Esyt1 Etnk2 Ets1 Etv1 Etv5 Exoc4 Exoc5 Exph5 EYS F13a1 F2rl2 Fads2 Faim2 Fam110b FAM133A
Fam135a Fam216b Fam219b Fam220a Fam53c Fam91a1 Fancf Far1 Fate1 Faxc Fbxl17 Fbxl20 Fbxo11 Fbxo22 Fbxo28 Fbxo30 Fbxo33 Fbxw10 Fcrl1 Fdx1 Fen1 Fgd4 Fgf1 Fgf12 Fgf13
Fgf2 Fgf23 Fgf7 Fgf9 Fgfr4 Fgl2 Fhip2a Fkbp5 Fkbp7 Fktn Flrt2 Flt1 Fn3krp Foxi1 Foxk1 Foxn2 Foxq1 Foxr2 Frat1 Fry Fryl Frzb Fscn2 Fsd1l Fstl4
Fubp1 Fut4 Fut9 Fxr1 Fyttd1 Fzd3 Fzd4 Fzd5 G3bp2 Gabarapl1 Gabbr1 Gabra4 Gatad2b Gbe1 Gca Gcc2 Gcsam Gdap1 Gdap2 Gdf6 Gdpd1 Gemin7 Gfod1 Gfra1 Ghr
Gins1 Gins3 Gk Glcci1 Glg1 Glis2 Glra4 Glrb Cycs Gmfb Gmnc Gnas Gnb4 Gnl3l Gnpat Golph3l Gopc Got1 Gpam Gpd1l Gpm6b Gpr107 Gpr85 Gprasp1 Gprin3
Gpx7 Grhpr Gria2 Gria4 Grin2a Grip1 Grpel1 Grsf1 Gsk3b Gstcd Gstm3 Gtf2h2 GTF2H2C GTF2H2C_2 Gtpbp1 Gtpbp8 Gucy1a1 Gucy1b1 Gsr Gys2 Gzf1 H3f3a Hacd3 Hace1 Hat1
Hbp1 Hdac4 Hdac9 Hdhd2 Hdx Heca Hectd4 Heg1 Helz Herc4 Hes6 Hexim1 Hey1 Hey2 Hgsnat Hhex Hif1a Hipk2 Hivep2 HLA-DRA Hmces Hmg20a Hmga2 Hnf4a Hnrnpa2b1
Hnrnpa3 Hnrnpdl Hnrnpu Cpd Hsd17b12 Hsd17b4 Htr2a Htra3 Hycc2 Ica1l Ice2 Icosl Id2 Ifi44l Ifit2 Ifngr1 Ift56 Ift57 Igdcc4 Igf1 Igf2 Igsf3 Ikbke Il17ra Il17rd
Il22ra1 Il6ra Ildr1 Inka2 Inpp5d Insyn2a Ints4 Ints6 Ints7 Irag1 Irf2bp2 Irs1 Isoc1 Itch Itga6 Itih5 Itk Jade1 Jarid2 Jkamp Jmjd1c Kansl1 Kat2a Kat2b Katnip
Kbtbd2 Kbtbd3 Kcna1 Kcna4 Kcna7 Kcnc1 Kcnh4 Kcnj10 Kcnj2 Kcnj5 Kcnk10 Kcnn3 Kcnq3 Kcns2 Kcnt2 Kctd12 Kctd15 Kdm2a Kdm3a Kdm4c Kdm5a Kdm7a KIAA0825 KIAA2026 Kif19a Kif1b
Kif3a Kif3c Kitl Kl Klf12 Klf3 Klhl15 Klhl22 Klhl28 Klhl29 Klhl4 Klhl42 Klhl7 Klkb1 Kmt2e Kmt5a Kpna1 Kpna4 Kras Ksr1 L3hypdh L3mbtl3 Lamp2 Lancl2 Lats2
Lca5 Nrl Lcor Lcorl Ldah Ldb3 Dld Lepr Lgals8 Lgalsl Lhx6 Lima1 Limd1 Lims1 Lin7c LINC00598 Lmbrd1 Lmln Lmo3 Lmo4 Lmod3 Lnpk Lonrf2 Lpcat1 Lpgat1
Lpin1 Lpin3 Lpl Lpp Lratd1 Lrch2 Lrp1b Lrp3 Lrp4 Lrp6 Lrpprc Lrrc15 Lrrc17 Lrrc27 Lrrc59 Lrrc8c Lrrcc1 Lrrk2 Lrrn1 Lrrtm2 Lrrtm3 Luzp1 Luzp2 Ly6h Ly9
Lysmd3 Lyst Fez1 Lzts3 Macc1 Maco1 Macrod2 Mafb Mafg Mageb3 Magi2 Magi3 Mak16 Maoa Map2 Map3k10 Map3k14 Map3k19 Map3k2 Map3k8 Map4 Map7d2 Map9 Mapk10 Mapkapk2
Mapre3 Marchf6 Marchf7 Marcks Marf1 Mark2 Mbd2 Mblac2 Mbnl1 Mbnl3 Mboat2 Mbtd1 Mcm2 Mcm4 Mcrip1 Mctp1 Mctp2 Mdfic Mecp2 Mecr Med12l Med14 Med20 Med21 Mef2a
Mef2c Megf10 Megf9 Mei1 Meis1 Mep1a Mest Mex3b Mfn1 Mfsd2a Mgme1 Mgp Micu3 Mid2 Midn Mier3 Minar1 Mks1 Mkx Mlf1 Mlip Mlx Mlycd Mmaa Mmd2
Mme Mmp21 Mob3b Mob4 Mocos Mon1a Morc3 Mpeg1 Mphosph9 Mpi Mr1 Mre11a Mrpl18 Mrpl3 Mrpl35 Mrps25 Mrps26 Ms4a1 Ms4a12 Ms4a4a Msantd1 Msn Msr1 Mstn Mtfr1l
Mtmr10 Mtmr12 Mtmr4 Mtpn Mtss2 Muc15 Mxd1 Mxi1 Myadm Myb Mybl1 Mybphl Mycbp2 Mycl Mynn Myo10 Myo1d Mypn Mysm1 Mzt1 N4bp1 N4bp2 Naa50 Nalf2 Nampt
Nanos1 Nap1l1 Nav3 Ncald Nceh1 Nckap5 Ncoa2 Ncoa3 Ncoa4 Ndfip1 Ndn Ndp Ndufb11 Ndufs1 Nebl Necab1 Necap1 Nedd4l Neil2 Nek11 Nek7 Neurod2 Nexn Nf2 Nfat5
Nfatc3 Nfe2l2 Nfia Nfib Nfix Nfkbib Nfya Ngef Nhlrc2 Nhsl1 Nkd1 Nkiras1 Nkx2-9 Nkx3-1 Nln Nme3 Nova1 Npr3 Npy2r Nr1h3 Nr2f2 Nr3c2 Nr4a3 Nr5a2 Nrg1
Nrg3 Nrip1 Nrip2 Nrip3 Nrp1 Nsd1 Nsd2 Nsd3 Nsl1 Nsmf Ntm Ntrk2 Nudt16 Nudt19 Nudt4 Nufip1 Nufip2 Numb Nup58 Nwd2 Ocln Ogn Olfml3 Onecut2 Ophn1
Opn5 Oprk1 Orc4 Ormdl1 Osgin2 Osr1 Otud7b Otulinl P2ry13 Pa2g4 Pabir3 Pabpc4l Pacsin3 Pah Pakap Pald1 Pank1 Pank3 Papola Papolb Pappa Pappa2 Paqr3 Pard3b Parp8
Patj Paxbp1 Pbk PBOV1 Pbrm1 Pcdh10 Pcdh11x PCDH11Y Pcdh15 Pcdh18 Pcdh7 Pcdh9 Pcgf5 Pclo Pde12 Pde4d Pde5a Pde6d Pde6h Pde7a Pde7b Pdhx Pdk1 Pds5a Pdss2
Pdx1 Pea15a Peak1 Peg10 Peg3 Peli1 Peli2 Pex13 Pfkfb2 Pgap1 Pgm2l1 Pgr Pgrmc2 Phactr2 Phc3 Phex Phf14 Phf19 Phf21a Phf21b Phf24 Phf8 Phlda1 Phtf2 Phyhipl
Pi15 Picalm Pik3ip1 Pitpnm3 Pitrm1 Pkhd1 Pkia Pak1 Pkn2 Pkn3 Pla2g12a Pla2g4c Plag1 Plau Plcb1 Plce1 Pld1 Pld5 Plekhf1 Plekhm1 Plpp6 Plscr4 Pmaip1 Pmch Pof1b
Pole3 Poli POLR2J3 Pou2f1 Pou3f4 Pou6f1 Ppa1 Ppargc1b Ppm1a Ppm1f Ppp1cb Ppp1r15b Ppp1r16b Ppp1r1c Ppp1r9a Ppp2r5e Pptc7 Prdm15 Prkab2 Prkca Prkcb Pkd2 Prlr Prmt5 Prom2
Prpf39 Prr14l Prrc2b Prrg1 Prss21 Prss23 Psd3 Psip1 Pskh1 Psmd5 Psme4 Psmf1 Ptar1 Ptbp3 Ptchd1 Ptgdr Ptger2 Ptpn2 Ptpn21 Ptprc Ptprg Ptprj Ptprk Pts Purb
Pus7l Pxmp4 Tns1 Pygo2 Qki Qser1 Qtman R3hdml Rab11fip2 Rab1a Rab22a Rab27b Rab2b Rab30 Rab31 Rab34 Rab35 Rab36 Rab39b Rab40b Rab5c Rab6a Rad18 Rag1 Ramp1
Ranbp3 Rap2b Rap2c Rapgef2 Rapgef4 Rapgef5 Raph1 Rasal2 Raver2 Rbm18 Rbm33 Rbm43 Rbm47 Rc3h1 Rc3h2 Rcbtb1 Rcbtb2 Rcn2 Rcor1 Rela Relch Rell1 Reps2 Rest Retreg3
Rgl3 Rgp1 Rgs21 Rgs7bp Rhbdl3 Rheb Rhoq Ric1 Ric3 Rictor Rimkla Rimklb Rims2 Rmnd5b Rnd3 Rnf103 RNF103-CHMP3 Rnf111 Rnf123 Rnf128 Rnf146 Rnf149 Rnf32 Rnf4 Rnf6
Rnf8 Rngtt Rnpc3 Rora Rpp30 Rprd1a Rprd2 Rps6ka3 Rps6ka6 Rps6kb1 Rptor Rreb1 Rrm2b Rsbn1 Rspo1 Rspo2 Rsrp1 Rsu1 Rtel1 Rtp1 Rufy2 Rundc3b Rwdd2a S100pbp S1pr1
Sall1 Sall3 Samd12 Samd5 Samhd1 Samtor Satb1 Satb2 Sav1 Scai Scara5 Scel Scg2 Scml2 Scn1a Scn2a Scn7a Scn9a Sdcbp Sdhc Sec14l5 Secisbp2l Sel1l Selenof Selenot
Sema3f Sema4f Sema5a Senp5 Sla Septin11 Serac1 Serbp1 Serinc3 Sertad2 Setbp1 Setd1b SETD9 Sf3b1 Sf3b6 Sftpa1 Sftpb Sftpc Sgcb Sgcz Sgip1 Sgk3 Sh2b3 Sh3glb1 Sh3tc2
Shc4 Shisal2b Shroom3 Sidt1 Sike1 Sim2 Ski Slbp Slc10a2 Slc11a2 Slc12a2 Slc13a1 Slc13a2 Slc16a1 Slc16a12 Slc16a2 Slc17a5 Slc22a2 Gda Slc25a44 Slc26a7 Slc31a1 Slc35f6 Slc35g1 Slc36a4
Slc37a2 Slc38a2 Slc38a4 Slc39a10 Slc39a6 Slc49a4 Slc6a1 Slc72a1 Slc7a1 Slco3a1 Slco4c1 Smad2 Smad3 Smad5 Smarca4 Smc6 Smchd1 Smcr8 Smim15 Smim19 Smim8 Smndc1 SMR3B Snap29 Snrnp48
Snrpb Sntb2 Sntn Snx16 Snx30 Socs1 Socs6 Sorbs2 Sorcs1 Sorl1 Sort1 Sos1 Sox1 Sox10 Sox11 Sox30 Sox6 Sox7 Sox9 Sp1 Sp3 Sp8 Spag9 Spata6 Spcs3
Spef2 Spi1 Spin1 Spopl Spred1 SPRR2A Spry3 Spry4 Sptb Sptlc3 Spty2d1 Srl Srp54a Srp68 Srrm4 Srsf1 Ss18 Ssc4d Ssh2 Ssr1 SSX2 SSX2B Ssx2ip St6gal2 St6galnac3
St6galnac4 St8sia1 St8sia2 St8sia3 Stambp Stap1 Stau2 Stc2 Steap3 Stk3 Stk38l Stmn2 Ston1 Stpg1 Strbp Strn Strn3 Stt3a Stx12 Stx16 Stx17 Stx3 Stx6 Stxbp5l Sufu
Sumo1 Sumo3 Swsap1 Syne4 Synpo2 Synrg Sypl1 Syt9 Sytl2 Syvn1 Szt2 Tab2 Tac2 Tada1 Tada2b Taf5l Tasor2 Tbc1d15 Tbc1d22b Tbc1d23 Tbc1d30 Tbc1d4 Tbc1d9b Tbca Tbrg1
Tc2n Tcaf1 Tceanc Tcf12 Tcf4 Tcf7 Tcf7l1 Tcf7l2 Tcof1 Tctn1 Tdo2 Tenm1 Tent4a Tent5a Tent5c Terf1 Tet3 Tfap2a Tfcp2l1 Tfdp2 Tgfa Thap2 Thap6 Thsd4 Thsd7a
Tifa Timm22 Timm8a1 Timp2 Tle4 Tlr8 Tm4sf4 Tm9sf3 Tmcc1 Tmem100 Tmem135 Tmem170b Tmem178 Tmem183a Tmem184a Tmem209 Tmem231 Tmem245 Tmem250 TMEM257 Tmem35b Tmem42 Tmem50b Tmod2 Tmprss11a
Tmprss11b Tmtc1 Tmtc3 Tmx2 Tmx3 Tnks Tnrc6b Tom1l2 Tomm20 Tomm34 Tor1aip2 TP63 Tpk1 Tppp Traf3 Traf6 Trak2 Tram1l1 Trappc10 Trappc11 Trappc2 Trappc3l Trdn Trib1 Tril
Trim2 Trim24 Trim32 Trim33 Trim39 Trim44 Trim67 Triqk Trmt1l Trmt61a Trmt9b Trp53inp1 Trpc5 Trpm8 Trps1 Tsen15 Tsfm Tshz3 Tspan14 Tspan7 Ttc14 Ttc28 Ttc39b Tubb1 Tulp4
TVP23C Txlng Txndc15 Tyw2 U2surp Uap1 Uba3 Ube2d1 Ube2d3 Ube2k Ube2r2 Ubl3 Ubl4a Ublcp1 Ubn2 Ubqln1 Ubqln2 Ubqlnl Ubr2 Ubr3 Ufm1 Ugdh Unc13c Unc5c Unc5d
Unc80 Upf2 Upp2 Uqcrb Usp14 Usp28 Usp3 Usp31 Usp38 Usp45 Usp46 Usp48 Usp49 Usp9x Ust Utp25 Uvssa Vamp3 Vamp4 Vamp5 Vangl1 Vax1 Vezf1 Vgll3 Vgll4
Vps53 Vti1a Wars2 Washc4 Wbp1l Wdfy3 Wdr26 Wdr33 Wdr37 Wdr45b Wdr46 Wdr72 Wee1 Wfikkn2 Wnk1 Wnk3 Wsb1 Wtap Wwc1 Xk Xkr4 Xkr6 Xpr1 Xylt1 Yes1
Yju2b Ylpm1 Yod1 Ypel1 Yrdc Ywhae Ywhaz Zbtb1 Zbtb14 Zbtb18 Zbtb39 Zbtb41 Zbtb46 Zc2hc1c Zc3h12b Zdhhc20 Zdhhc21 Zdhhc3 Zfc3h1 Zfhx4 Zfp14 Zfp143 Zfp148 Zfp185 Zfp24
Zfp260 Zfp277 Zfp326 Zfp329 Zfp407 Zfp445 Zfp488 Zfp512 Zfp518a Zfp518b Zfp592 Zfp609 Zfp618 Zfp652 Zfp654 Zfp664 Zfp69 Zfp703 Zfp704 Zfp710 Zfp91 Zhx2 Zic3 Zkscan2 Zkscan3
Zmat4 Zmym2 ZNF135 ZNF226 ZNF236 ZNF25 ZNF345 ZNF420 ZNF470 ZNF644 ZNF747 ZNF831 Znrf3 Zpld1 Zranb1 Zscan12 Zswim6 Zw10 Zxda Zxdc
